Organism: Homo sapiens
Source: DGIdb

Targets (4):
- S1PR1 (sphingosine-1-phosphate receptor 1): agonist; GuideToPharmacology
- S1PR3 (sphingosine-1-phosphate receptor 3): agonist; GuideToPharmacology
- S1PR4 (sphingosine-1-phosphate receptor 4): agonist; GuideToPharmacology
- S1PR5 (sphingosine-1-phosphate receptor 5): agonist; GuideToPharmacology

Compound: AFD(R)
